Presenile dementia
Homo sapiens, Enrichr library DisGeNET

Set type: genes associated with a disease
Resource: https://www.disgenet.org

Genes (361):
F2RL1, TARDBP, MAOB, ADI1, CP, FAS, VLDLR, APBB2, INTS11, ESR1, IGF1R, PRKAR1B, NOVA2, ACE, ERVK-20, C19orf12, CEBPZ, DNMT1, PLAU, AKR1C4, GFAP, CASP3, FUS, VEGFA, CYP46A1,
SHBG, EPM2A, CLN6, ATN1, RUNX1T1, PON2, IL6, PLP1, PPP3R1, ATF7IP, PON1, OPA1, SOD1, YWHAQ, TAOK2, APOC1, PRKN, CRP, CDR1, APP, PRDX5, FTO, TET2, EIF2S1, BDNF,
NPY, A2M, HLA-DRB5, JPH3, PEBP1, CHRNA4, IL1A, SMPD1, SELE, IDH2, CERS1, DSCAM, IGF2, ERVK-18, CTSB, PTPRA, TBCA, GGT1, GLS, MSD, SYP, TBK1, GH1, MTRNR2L12, TRIM63,
NTS, CASP1, IDH1, SLC30A6, SPG11, ATP5F1A, BCYRN1, CD38, MVP, APOA1, TNNI3, SQSTM1, GAPDHS, LMO3, AHR, MIR195, NINJ2, TTR, RAB3A, SPG21, ASTN2, IL18, PTGS2, GOLPH3, HTR2A,
PPP1R2C, ALB, MRE11, PPARA, GCA, PICALM, IGF1, NOTCH4, GAPDH, ATP13A2, TFAM, TMEM106B, INSRR, NTRK2, MTHFR, GDNF, CHM, EEF1A2, NOS3, UBQLN2, HARS1, WDTC1, CR1, ITIH4, PDXP,
NAA50, IGFALS, ERVK-6, NCSTN, SPP1, PFN1, LEP, PZP, TF, ATP12A, BIN1, HMGCR, E2F1, QPCT, FN1, CHAT, PAXIP1, NR1I2, GBA1, ATXN2, TPI1, F2, APOB, C9orf72, CLU,
SUCLA2, CD33, EBP, SPAST, HTR6, EIF4G1, FANCD2, CXCL10, DRD3, TOMM40, IGF2R, LRPAP1, SET, COMT, PLXNA4, GSK3B, MPO, SLC6A3, VPS13A, TIMP1, CXCL12, SYNJ1, AD16, CRH, PKNOX1,
DYRK1A, MS4A4A, MCIDAS, MAPT, RBM8A, CYP2D6, FASTKD2, S100B, SLC52A1, HFE, H6PD, CEBPB, IL1RN, ALDH2, S100A1, AICDA, AMFR, CHRNA7, PLA2G6, DNM2, FAS-AS1, PAFAH1B1, HGS, MIR21, PINK1,
GRN, CCR5, AGPS, NR3C1, ATXN1, PPARGC1A, TSHZ1, PYY, BRCA2, ATP7A, TRPM2, SNCB, HHEX, TP53, PSEN1, SEZ6L2, PPIG, SOSTDC1, ECE1, WNK1, SPON1, CDKN1A, CHCHD10, PDC, SRSF5,
ICAM1, ERVW-1, BCL2, TPP1, NDUFS3, MMP3, HMOX1, ACE2, LY6E, CD2AP, CTSF, CHRFAM7A, ALK, CD4, CXCR4, LRP1, ABCB6, FLVCR2, CSF2, SNCA, UROD, ITM2B, CLSTN2, COL4A1, NOTCH3,
EGF, ABI3, EPHA1, SORL1, NAGLU, PARK7, GAP43, ENO1, SLC6A4, DCTN1, MSC, TAS2R62P, P2RY11, SLC26A4, SERPINA3, STK16, ADM, INS, VSNL1, DPYSL2, PCDH11X, CHRNB2, PPP2R2B, ABCA1, TYROBP,
SREBF1, MME, DPP4, SOD2, ACHE, RPSA, SLC2A4, SPTLC1, LRRC37A, VCAM1, WWC1, SERPINI1, FMN2, PSEN2, DHCR24, NF1, SIGMAR1, INSR, CALM1, ARC, DNAH8, UCHL1, BAX, IL1B, MAOA,
CETP, NR1H2, NGF, FMR1, AGER, TBP, IL12B, PPARG, PRNP, BCHE, TNF, IDE, SMUG1, CCL2, MEF2C, TSPO, CYREN, THBS1, STAT1, PTHLH, CD320, SNCAIP, PLA2G7, CSF1R, ESR2,
LAMC2, GDF15, TREM2, LRRK2, FBXW8, SERPINA1, REN, KL, CLDN5, TRPM7, PLCG2, PDYN, MT-CO2, WIF1, CST3, ATPAF2, VCP, TOM1L2, RELN, HSP90B2P, CHMP2B, LPA, MPZL2, ABCA7, BACE2,
APOE, SLC30A4, SERPINE1, MIR146A, IL6R, YWHAE, SF3B1, ADA, BLMH, BACE1, LRP8
